# lipid antigen binding

Organism: Danio rerio
Source: Gene Ontology annotations
Aspect: molecular function
Evidence codes: IDA direct assay

Binding to a lipid antigen.

Genes annotated directly (2):
- znf365 (zinc finger protein 365): enables, IDA PMID:29042450
- zranb2 (zinc finger, RAN-binding domain containing 2): enables, IDA PMID:26740623

Identifier: GO:0030882
Parent terms: is a antigen binding; is a lipid binding
